# C11orf31

Organism: Homo sapiens
Source: Harmonizome dataset Pathway Commons Protein-Protein Interactions
Set type: interacting protein
Association: protein-protein associations from low-throughput or high-throughput protein-protein interaction data
Measurement: association by data aggregation

chromosome 11 open reading frame 31. This gene encodes a selenoprotein, which contains a selenocysteine (Sec) residue at its active site. The selenocysteine is encoded by the UGA codon that normally signals translation termination. The 3' UTR of selenoprotein genes have a common stem-loop structure, the sec insertion sequence (SECIS), that is necessary for the recognition of UGA as a Sec codon rather than as a stop signal. The exact function of this gene is not known, however, selenoproteins are thought to be responsible for most biomedical effects of dietary selenium. [provided by RefSeq, Jul 2008] (NCBI Entrez Gene Database, 280636)

Genes (7):
DOCK2 EVL SKAP1 UBC ARHGEF2 CKAP5 FYB1

Link: http://www.ncbi.nlm.nih.gov/gene/280636
